# TONAPOFYLLINE

Organism: Homo sapiens
Source: DGIdb

Targets (4):
- ADORA2A (adenosine A2a receptor): inhibitor; GuideToPharmacology, TTD
- ADORA3 (adenosine A3 receptor): inhibitor; GuideToPharmacology, TTD
- ADORA1 (adenosine A1 receptor): inhibitor; ChEMBL, GuideToPharmacology, TTD, TdgClinicalTrial
- ADORA2B (adenosine A2b receptor): inhibitor; GuideToPharmacology, TTD
